# synaptic vesicle endosomal processing

Organism: Rattus norvegicus
Source: Gene Ontology annotations
Aspect: biological process
Evidence codes: EXP inferred from experiment; IDA direct assay; IMP mutant phenotype

The process in which synaptic vesicles fuse to the presynaptic endosome followed by sorting of synaptic vesicle components and budding of new synaptic vesicles.

Genes annotated directly (2):
- Rab11a (RAB11a, member RAS oncogene family): involved in, EXP (occurs in cerebellum) PMID:30301801; IDA (occurs in cerebellum) PMID:30301801; IMP (occurs in cerebellum) PMID:30301801
- Ctsd (cathepsin D): involved in, IDA (occurs in GABA-ergic synapse; occurs in hippocampal formation) PMID:31340140; IMP (occurs in GABA-ergic synapse; occurs in hippocampal formation) PMID:31340140

Further genes annotated to more specific terms (15):
Bloc1s6, Vamp4, Itsn1, Stx6, Ap1s2, Bcl2l1, Ap3d1, Stx12, Rab7a, Myo5b, Ap1g1, Btbd8, Vti1a, Dnm1l, Stx7

Identifier: GO:0099532
Synonyms: synaptic vesicle processing via endosome
Parent terms: is a endosomal transport
Child terms with annotated genes: synaptic vesicle to endosome fusion (5); synaptic vesicle recycling via endosome (10)
